PMC7814631 F6
Homo sapiens, Enrichr library PFOCR Pathways 2023

Study: PMC7814631
Set type: genes read from a pathway figure of a published paper
Resource: https://pfocr.wikipathways.org/

Genes (11):
EZH2, PAX7, CARM1, IGF1, CKM, MYF5, MYOG, EZH1, HDAC2, ACTN1, YY1
